# PKMYT1 (protein kinase, membrane associated tyrosine/threonine 1)

Organism: Homo sapiens
Source: KEA3, GTEx.coexp library
Content: genes co-expressed with the kinase across GTEx samples

Co-expressed genes (300):
ACR, ACRBP, ACRV1, ACTL10, ACTL7B, ADAD2, ADAM18, ADAM2, AGBL5, ALKBH7, ANKMY1, ASZ1, ATP8B3, ATP8B5P, AUNIP, AURKC, AXDND1, BOLL, BTG4, C11orf65, C16orf90, C16orf95, C16orf96, C1orf167, C1orf56,
C1orf94, C20orf141, C5orf47, C5orf58, C9orf43, CALR3, CAPN11, CATSPERD, CATSPERG, CCDC116, CCDC150, CCDC157, CCDC158, CCDC172, CCDC34, CCDC42, CCDC87, CCER1, CCHCR1, CCNB2, CCT2, CCT6B, CDC25A, CDC25C, CDC45,
CDKN3, CENPS, CENPU, CETN1, CETN3, CFAP184, CHCT1, CMTM2, CNTD1, COX6B2, COX7B2, COX8C, CPA5, CT75, DAZL, DBF4, DBF4B, DCAF4L2, DDX39A, DDX4, DMRTB1, DMRTC2, DNAAF8, DNAH8, DNAJC5G,
DNHD1, DNM1P46, DOT1L, DPEP3, DPY19L2P2, DRC10, DRC5, DRC7, DSCR8, DUSP15, DYDC1, EID3, EXD1, FAM186B, FAM225A, FAM225B, FAM228A, FANCA, FBRS, FBXO24, FBXO43, FBXW5, FKBP6, FMR1NB, FNDC11,
FOXN4, GARIN5B, GGA1, GGN, GLB1L, GPR137, GTSF1, H1-7, HDGFL1, HENMT1, HORMAD1, HORMAD2, HSF2BP, HSF5, IFT122, IHO1, IL13, IRGC, ISG20L2, IZUMO4, KASH5, KCTD19, KDM1A, KDM4D, KDM5B,
KIF24, KIF2C, KNL1, KPNA2, KRABD1, KRT18P55, LDHAL6B, LDHC, LEF1-AS1, LINC00477, LINC00567, LINC00661, LINC00837, LINC00879, LINC00905, LINC00930, LINC01015, LINC01180, LINC01191, LINC01206, LINC01606, LINC01815, LINC01838, LINC02076, LINC02367,
LINC02475, LINC02901, LRRC36, LRRIQ3, LRWD1, LYAR, MAEL, MAJIN, MARCHF10, MARCHF11, MED26, MEIOB, MEIOC, MEIOSIN, MORC2-AS1, MOV10L1, MRGBP, MSL3B, MYADML, NEK2, NRAV, NUP155, NUP188, NUP210L, NUTM1,
ODF2, OR2H1, PABPC3, PAOX, PBK, PCSK4, PCYT2, PFN4, PHF7, PHKG2, PIWIL1, POM121L2, POTEC, POU5F2, PPM1G, PPP3R2, PPP6R1, PRKACG, PROCA1, PRPS1L1, PRR19, PRR22, PRRC2A, PSMA8, RAE1,
RBAKDN, RBM46, RBMXL2, REC114, REXO5, RIBC2, RNF113B, RNF138, RNF17, RNF32, ROPN1, ROPN1L, RPL10L, RPL39L, RSPH6A, RUVBL2, SAYSD1, SENP1, SEPTIN12, SHCBP1L, SLC25A31, SLC25A3P1, SLC6A16, SLC9B1, SLCO6A1,
SMC1B, SPA17, SPACA1, SPACA3, SPACA4, SPAG5, SPATA22, SPATA3-AS1, SPATA31C1, SPATA31C2, SPATA31D1, SPATA33, SPATA8, SPDYA, SPESP1, SPINK2, SRRM2-AS1, STAG3, STK31, STKLD1, STPG3, SUV39H2, SYCE1, SYCE2, SYCE3,
SYCP1, SYCP3, SYNGR4, TBL2, TCAM1P, TCP10L2, TCP10L3, TDRD12, TDRD5, TDRG1, TERB1, TERB2, TESMIN, TEX101, TEX14, TEX30, TEX38, TKTL2, TMEM191A, TMEM225B, TMEM239, TMPO-AS1, TMPRSS12, TPD52L3, TPTE2,
TRIP13, TSACC, TSPYL6, TTC21A, TUBA3C, TUBA3D, TUBB4B, TUBG1, TULP2, UBE2L5, UBE2S, USP29, VRK3, WDR62, WDR87, YBX2, ZCWPW1, ZFAND4, ZMYND10, ZNF473, ZNF541, ZNRF4, ZPBP, ZPBP2, ZWILCH
